# cytoophidium

Organism: Aspergillus nidulans FGSC A4
Source: Gene Ontology annotations
Aspect: cellular component
Evidence codes: IBA biological aspect of ancestor; IEA electronic annotation

A filamentous, membrane-less subcellular structure composed primarily of polymerized metabolic enzymes, most notably cytidine triphosphate synthase (CTPS). Cytoophidia are evolutionarily conserved structures found across archaea, bacteria, and eukaryotes.

Genes annotated directly (2):
- ANIA_00490 (putative CTP synthase): is active in, IBA; IEA | located in, IEA
- ANIA_03169 (ribose phosphate diphosphokinase subunit prs3): is active in, IEA

Identifier: GO:0097268
Parent terms: is a supramolecular fiber
